Organism: Bos taurus
Source: Gene Ontology annotations
Aspect: molecular function
Evidence codes: IBA biological aspect of ancestor; IEA electronic annotation

Genes annotated directly (2):
- CHST7 (carbohydrate sulfotransferase 7): enables, IBA
- CHST3 (carbohydrate sulfotransferase 3): enables, IEA; IBA

GO term: chondroitin 6-sulfotransferase activity
Catalysis of the reaction: 3'-phosphoadenosine 5'-phosphosulfate + chondroitin = adenosine 3',5'-bisphosphate + chondroitin 6'-sulfate.
Identifier: GO:0008459
Synonyms: chondroitin 6-sulphotransferase activity
Parent terms: is a chondroitin sulfotransferase activity
